CIMIP4 (Homo sapiens): relations recorded in MSigDB transcription factor motif sets

CIMIP4 has its expression controlled by ITGAL; RFX1.